Organism: Mus musculus
Source: CellMarker 2.0
Tissue: Bone marrow
Condition: normal

Marker genes (4):
- Adgre1 (adhesion G protein-coupled receptor E1): reported as F4/80; review (PMID 31402908)
- Siglec1 (sialic acid binding Ig-like lectin 1, sialoadhesin): experiment (PMID 34818538)
- Itgam (integrin alpha M): review (PMID 31402908)
- Fcgr1 (Fc receptor, IgG, high affinity I): reported as CD64; review (PMID 31402908)

Cell type: Tissue-resident macrophage, Bone marrow
Papers: Tuning the Tumor Myeloid Microenvironment to Fight Cancer. Frontiers in immunology 2019 (PMID 31402908) | Fragmentation of tissue-resident macrophages during isolation confounds analysis of single-cell preparations from mouse hematopoietic tissues. Cell reports 2021 (PMID 34818538)
